Progenitor cell, Brain, Hodgkin Lymphoma
Mus musculus, CellMarker 2.0

Cell Ontology: CL:0011026
Papers: DropletQC: improved identification of empty droplets and damaged cells in single-cell RNA-seq data. Genome biology 2021 (PMID 34857027)
Tissue: Brain
Condition: Hodgkin Lymphoma

Marker genes (1):
- Cd34 (CD34 antigen): experiment (PMID 34857027)
